Pathway: ATF6 (ATF6-alpha) activates chaperones
Species: Rattus norvegicus
Database: Reactome, Enrichment Map gene sets
Identifier: 10185349
Note: members projected from human orthologs

Genes (2):
Atf6, Mbtps1
